Gene set: GOMF_BICARBONATE_MONOATOMIC_ANION_ANTIPORTER_ACTIVITY
Species: Mus musculus
Database: MSigDB 2026.2.Mm, GO molecular function
Description: bicarbonate:monoatomic anion antiporter activity
Exact source: GO:0140829

Members (16):
Slc26a1 Slc26a11 Slc26a2 Slc26a3 Slc26a4 Slc26a5 Slc26a6 Slc26a7 Slc26a8 Slc26a9 Slc4a1 Slc4a10 Slc4a2 Slc4a3 Slc4a8 Slc4a9
